# ASTERRIC ACID

Organism: Homo sapiens
Source: DGIdb

Targets (18):
- KDM4A (lysine demethylase 4A): DTC
- SAE1 (SUMO1 activating enzyme subunit 1): DTC
- RECQL (RecQ like helicase): DTC
- POLB (DNA polymerase beta): DTC
- WRN (WRN RecQ like helicase): DTC
- IDH1 (isocitrate dehydrogenase (NADP(+)) 1): DTC
- BLM (BLM RecQ like helicase): DTC
- BAZ2B (bromodomain adjacent to zinc finger domain 2B): DTC
- SUMO1 (small ubiquitin like modifier 1): DTC
- FEN1 (flap structure-specific endonuclease 1): DTC
- POLK (DNA polymerase kappa): DTC
- ADAMTSL4-AS1 (ADAMTSL4 antisense RNA 1): DTC
- GLS (glutaminase): DTC
- UBA2 (ubiquitin like modifier activating enzyme 2): DTC
- POLH (DNA polymerase eta): DTC
- POLI (DNA polymerase iota): DTC
- APEX1 (apurinic/apyrimidinic endodeoxyribonuclease 1): DTC
- GLP1R (glucagon like peptide 1 receptor): DTC
